Organism: Homo sapiens
Source: miEAA, miRBase Seed family mature

microRNAs (1):
hsa-miR-342-3p

microRNA set: CUCACAC
